Columnar/Cuboidal Epithelial cell - Liver
Homo sapiens, Enrichr library HuBMAP ASCTplusB augmented 2022

Set type: marker genes of a cell type
Resource: https://hubmapconsortium.github.io/ccf-asct-reporter/

Genes (101):
ABCA9 ABI3BP ADA2 ADCY5 AEBP1 ANK3 ANKRD6 ANXA13 AQP1 ARHGAP25 ATP13A4 AUTS2 CAMK4 CCBE1 CCDC146 CCDC3 CDC50B CFAP221 CFTR CHST4 CLDN10 CLIC6 CNTN4 COL14A1 COL4A4
CRISPLD2 CTTNBP2 CYTH4 DACT1 DENND2A EPHA3 FGD2 FGD5 FILIP1 FMOD GALC GBP4 GNA14 GPRASP1 GPRIN3 HEPH HHIP HLA-DOA HLA-DPB1 HMCN1 ITGA9 JAM2 KCNJ16 KLF8 LAMA2
LILRB5 MAPK10 MEF2C MFAP4 MGP MXRA5 NFASC NPL NTRK2 P2RY1 PARP8 PDE1A PDGFD PDGFRA PGM5 PIWIL4 PKHD1 PLA2R1 PLEKHG1 PODN PRELP PRICKLE2 PTGIS PTPRE RASSF9
RBMS3 RERG RUBCNL SEMA5A SEMA6D SGCD SLC34A2 SLC5A1 SLC8A1 SLFN13 SLIT3 SPON1 ST6GAL2 SVEP1 SYNPO2 THSD7A TLR5 TNFRSF11B TRMT9B TRPV6 UNC5C VTCN1 ZFP3 ZMAT1 ZNF662
ZSCAN18
